GO term: cyclic nucleotide-activated monoatomic ion channel activity
Species: Sus scrofa
Database: Gene Ontology annotations
Description: Enables the transmembrane transfer of an ion by a channel that opens when a cyclic nucleotide has been bound by the channel complex or one of its constituent parts.
Identifier: GO:0043855
Synonyms: cyclic nucleotide activated ion channel activity; cyclic nucleotide gated ion channel activity; cyclic nucleotide-gated monoatomic ion channel activity
Parent terms: is a ligand-gated monoatomic ion channel activity
Child terms with annotated genes: intracellularly cyclic nucleotide-activated monoatomic cation channel activity (10)
Aspect: molecular function
Evidence codes: IEA electronic annotation

Genes annotated directly (2):
- CNGB1 (cyclic nucleotide gated channel subunit beta 1): enables, IEA
- CNGB3 (cyclic nucleotide gated channel subunit beta 3): enables, IEA

Further genes annotated to more specific terms (8):
CNGA1, AQP1, CNGA3, HCN2, HCN1, CNGA4, CNGA2, HCN4
